ZBTB49 (zinc finger and BTB domain containing 49)
Homo sapiens, ChEA3 tissue library, circulatory

Content: genes co-expressed with the factor in samples of this tissue

Co-expressed genes (300):
UBQLN4, STRN4, PTBP1, EPHA2, RNF31, REPIN1, ACIN1, ELF4, VPS37C, RELA, ADPRS, GIT1, RNF40, ZC3H3, SHISA5, IP6K1, PRKD2, MTCH1, ZNF598, CDC42EP1, INTS5, TWNK, ZNF282, SART1, ZNF512B,
RAB35, UBE2J2, GTF2F1, GMEB2, DGCR8, CCDC71, AP3D1, SAP130, LRSAM1, EGFL7, ZNF205, TRIM26, GTPBP6, DNAJB12, MAIP1, SUPT5H, CLASRP, DCAF15, REXO4, GET4, CDC37, CCAR2, XAB2, MYD88, PKN1,
ZNF777, CACTIN, SLC25A28, GDF15, PRCC, ZNF574, TBKBP1, ZNF319, FBRS, PTPN23, NOP14, EIF4G1, GRIK4, GTF2H4, CRTC2, NAPA, RAPGEFL1, PISD, RIPOR1, SND1, DHX37, ATXN7L3, INTS15, FARSA, SGTA,
TECTA, SMG5, PEAR1, ALKBH1, SPINDOC, TRIM25, HGFAC, MEPCE, SRP68, ARL8A, ANO7L1, ZNF768, C1orf35, DHX16, NMT1, ATXN1L, OVGP1, ESS2, FAM24B, LRRC59, TOP3B, ZNF316, VPS11, SHFL, FBLIM1,
PPP1R18, L3MBTL2, TMEM39B, ARMC5, DOLPP1, ZYX, CMTR1, GALE, CCDC97, CNOT3, E2F4, SUPT6H, HGS, ELAC2, PSMD3, MEN1, RBCK1, DNAAF5, BRPF1, ARHGAP23, ETNK2, BCAN, PEF1, PARP10, BRPF3,
ASB6, BAG6, ACR, FERMT3, CAPN15, U2AF2, POLDIP2, EMC6, ZCCHC18, BAHD1, OSGIN1, TXNRD2, TRMT1, TICAM1, MOV10, RPL19, SIRT6, AOC2, YTHDF2, PYCR2, CHTF8, GOLGA8H, ZNF653, DDX39A, SQSTM1,
OGFR, EIF4H, TBC1D10B, TDRD7, CARD10, FAM171A1, DPP9, NECTIN2, IL4I1, TTLL11, TACO1, ZNF628, NHLH1, PXN, CYP1A1, TSSK5P, CIZ1, SLX9, PES1, DDX28, RNF25, EEFSEC, DNAJC11, ESAM, ZNF296,
SAP30BP, UBE2D2, SNAPC4, DDX31, PYY2, SLC5A11, KTI12, SETD1A, ZBTB42, HPS1, HSF1, DHX30, GPN2, ZNF696, RP11-456N14.6, PEX14, SPMIP4, ULK3, CCDC137, RASA3, AP5Z1, OVCA2, MBD1, HIRA, IRF2BP1,
TBC1D13, ABT1, WDR45B, VPS72, DNM2, CCDC86, GRINA, PPP6R1, MAP1S, PITPNA, PGBD1, AJUBA, RHBDD3, STX1A, ERF, NDOR1, RAB5C, CACNG6, HPX, EIF2B5, PRXL2B, PATZ1, FBXL19, NFRKB, PINX1,
PML, CHRNA10, ZSCAN21, LSG1, MUL1, FRS3, CEP170B, USP18, DHX58, AEN, NOC4L, DDX56, SUGP1, NLGN3, TRIM47, NUP62, SLC25A25, AMH, ARPC5L, TMIE, UNC93B1, PARS2, TMCO4, KCTD13, SLC45A3,
CHERP, RP11-564D11.3, SH3GL1, YRDC, MED16, ZNF384, ARHGAP39, TSSC4, HMGA1, FOXO3B, EHD1, PRR14, FBXO10, TPRN, FLII, PIAS4, METAP1D, CNP, GABRR2, SMARCAL1, UBE2Q1, ARF1, VARS1, ZNF618, LASP1,
BCAR1, APH1A, RP11-864I4.1, GNL1, MIPEPP3, KCTD5, TMEM115, EIPR1, FHL3, SLC35G2, CHRFAM7A, SMARCB1, RP11-104G3.2, ADAM15, EDC4, CEP164, RP11-475I24.9, TMEM102, CCDC85B, NKIRAS2, ISG15, FAM86B2, ATXN7L2, NPLOC4, BYSL
